Compounds and their targets, DGIdb
Organism: Homo sapiens

[SER8]GNRH: GNRHR (agonist; GuideToPharmacology)
HISTERELIN: GNRHR (agonist; GuideToPharmacology)
[125I]GNRH I (HUMAN, MOUSE, RAT): GNRHR (agonist; GuideToPharmacology)
[HIS5,D-TYR6]GNRH: GNRHR (agonist; GuideToPharmacology)
[D-LYS6]GNRH-II: GNRHR (agonist; GuideToPharmacology)
GNRH I: GNRHR (agonist; GuideToPharmacology)
GNRH III: GNRHR (agonist; GuideToPharmacology)
GNRH II: GNRHR (agonist; GuideToPharmacology)
EP-100: GNRHR (binder; ChEMBL, TdgClinicalTrial); GNRHR2 (TdgClinicalTrial)
CMPD-1: GNRHR (inhibitor, modulator; GuideToPharmacology)
FD-1: GNRHR (inhibitor, modulator; GuideToPharmacology)
DEGARELIX ACETATE: GNRHR (inhibitor; ChEMBL)
CETRORELIX ACETATE: GNRHR (inhibitor; ChEMBL)
SUFUGOLIX: GNRHR (inhibitor; ChEMBL, GuideToPharmacology)
ABARELIX: GNRHR (inhibitor; ChEMBL, GuideToPharmacology, TEND, TTD, TdgClinicalTrial); KLK3 (NCI)
GANIRELIX ACETATE: GNRHR (inhibitor; ChEMBL, GuideToPharmacology, TTD)
LINZAGOLIX: GNRHR (inhibitor; ChEMBL, GuideToPharmacology, TTD)
RELUGOLIX: GNRHR (inhibitor; ChEMBL, GuideToPharmacology, TTD); LHCGR (TTD)
OPIGOLIX: GNRHR (inhibitor; ChEMBL, TTD)
ACYLINE: GNRHR (inhibitor; ChEMBL, TTD)
ELAGOLIX SODIUM: GNRHR (inhibitor; ChEMBL, TTD)
OZARELIX: GNRHR (inhibitor; ChEMBL, TTD, TdgClinicalTrial); GNRHR2 (TdgClinicalTrial)
BAY1214784: GNRHR (inhibitor; GuideToPharmacology)
T-98475: GNRHR (inhibitor; GuideToPharmacology)
WAY-207024: GNRHR (inhibitor; GuideToPharmacology)
CYCLORELIX: GNRHR (inhibitor; GuideToPharmacology)
TEVERELIX: GNRHR (inhibitor; GuideToPharmacology)
[125I]CETRORELIX: GNRHR (inhibitor; GuideToPharmacology)
ITURELIX: GNRHR (inhibitor; GuideToPharmacology)
D-23487: GNRHR (inhibitor; GuideToPharmacology)
IN-3: GNRHR (inhibitor; GuideToPharmacology)
[AC-D-2NAL1,D4CPA2,D-3PAL3,6,LEU8, D-ALA10]GNRH-II: GNRHR (inhibitor; GuideToPharmacology)
MERIGOLIX: GNRHR (inhibitor; GuideToPharmacology)
D-24710: GNRHR (inhibitor; GuideToPharmacology)
DEGARELIX: GNRHR (inhibitor; GuideToPharmacology, TEND, TTD, TdgClinicalTrial); GNRHR2 (TdgClinicalTrial)
NBI-42902: GNRHR (inhibitor; GuideToPharmacology, TdgClinicalTrial); GNRHR2 (TdgClinicalTrial)
GONADORELIN: GNRHR2 (TEND, TdgClinicalTrial); GNRHR (TEND, TTD, TdgClinicalTrial)
NAFARELIN: GNRHR2 (TEND, TdgClinicalTrial); GNRHR (agonist; GuideToPharmacology, TEND, TTD, TdgClinicalTrial)
HISTRELIN ACETATE: GNRHR2 (TdgClinicalTrial); GNRHR (agonist; ChEMBL, GuideToPharmacology, TdgClinicalTrial)
TRIPTORELIN PAMOATE: GNRHR2 (TdgClinicalTrial); GNRHR (agonist; ChEMBL, TdgClinicalTrial)
